Factor: FUS (FUS DNA/RNA binding protein)
Species: Homo sapiens
Database: ChIP-Atlas target genes
Method: ChIP-seq peaks within 1 kb of the transcription start site, averaged over public experiments; at most 1,000 genes are listed

Genes ranked by mean peak score (1000):
MTRNR2L8, WDR74, MTRNR2L2, FLOT1, ARHGAP4, ADARB1, EXOSC4, FKBP1A, HHEX, RGPD2, RGPD1, ANPEP, PPP1R16B, NSFL1C, KLHL6, SIRT4, MRPL40, HIRA, ZNF425, ZNF398, ARHGAP25, CTTN, LMBR1, LZTR1, UBLCP1,
GRPEL2, ZC3H6, SIGLEC15, NBPF1, RAD23A, PRKAG1, SNAPC5, USP15, RABGGTA, PIK3CG, POLR3E, F2RL3, NBEAL2, P2RX1, NEDD9, ANKRD13D, LST1, LATS1, TOP3B, MAZ, SLX9, RGS18, SHANK3, ODAD1, C12orf57,
MTRNR2L9, GORASP2, CBFA2T3, GP6, NFKBIZ, GCSAML, CPXM1, ASB1, SURF6, CUL7, MYL12B, IBA57, EIF2D, TBKBP1, SYCE2, POMZP3, ICAM1, SIPA1, EDC4, H2AC21, H2AC20, POR, GTF2H3, EIF2B1, H4C15,
H4C14, H3C15, H3C14, METTL5, IQSEC3, H2BC21, HEATR5A, STXBP5, NUF2, CPSF1, SCRIB, DPP9, DDX1, TNFRSF4, C3orf86P, RHOT2, H4C3, PSMF1, C5orf24, KAZALD1, TNFSF4, DRAP1, C11orf68, PAQR5, MVB12A,
SNAP47, JMJD4, SLC39A13, ZNF787, MRPL38, KRABD2, POLDIP3, MEF2C, STX18, MDM4, ZNF341, TTC4, AURKAIP1, SLC33A2, TMEM222, SNAP29, PI4KA, APOB, UCKL1, SLAMF1, TES, STMP1, GSN, GP1BB, ZGPAT,
ARFRP1, H4C12, VARS2, DYNLT5, TSG101, VAMP5, CFLAR, HDHD2, CCAR2, ZNF76, DECR2, ULK4, ACTB, LGALS8, LRRC59, USP42, VARS1, VPS28, MMRN1, STYK1, SRSF6, SCAND1, SEC13, ARID5A, PDF,
NLRP3, KMT2A, ADRM1, RABL2A, NFAT5, NDUFAB1, NDUFS7, PCID2, CUL4A, PTCD1, CPSF4, TNFRSF10C, MKNK2, FUS, ADPRS, ZBTB45, ITGAM, KANSL3, H4C11, TLR1, PARP1, CRKL, PEX3, ADAT2, STAT1,
HAAO, SPATC1L, STX16, CALM1, SDE2, EPN1, LSM2, BST2, MRPL53, GPR137, CD320, R3HCC1, CYB561, MAPK1IP1L, DPY19L4, CHD1L, TMEM214, PKIG, MAP1LC3B2, NIBAN3, NDFIP2, FAM53C, CDC25C, DENND2D, P4HB,
ZNF786, GEMIN7, RSAD1, PRKAB2, MTRNR2L10, ARPC3, PPFIBP2, PLEKHG1, PCK2, NRL, IL18RAP, ABCC6, MAK16, ATAD2B, GTF2H2C_2, SCNM1, LYSMD1, NUDT1, MRM2, FADS2, FADS1, NUP214, HSP90AB1, CENPS-CORT, CENPS,
ZNF554, GGA2, ZNF3, MRPL21, IGHMBP2, NCBP3, GJB6, FBXW2, TMEM41A, GTF2H2C, PI16, METTL9, MCMBP, IQGAP2, SYNRG, TMC7, WASL, CCDC88A, ARFGAP2, ZBTB4, POLR2A, LRRC37A3, EXOSC6, TRMU, SYNGR2,
GCFC2, FITM2, ZNF335, GCN1, RIMBP3, BANK1, VPS36, C18orf32, STOM, SACK1D, RFC2, PDXDC1, CYREN, COPS9, DNAJC11, RPS15, MARCHF2, LTB4R, ARHGAP22, B3GALT4, C6orf47, SRSF5, TRAM2, HERPUD1, ZNF668,
MCM7, GATA4, AP4M1, ABCB6, SNX17, EIF2B4, SLC35E2A, CCDC57, TSSC4, AHI1, POLR2J3, LOC388282, CNKSR3, AP5S1, SOD2, PYGO2, LOC101928120, USP33, CHGB, CELF1, HLCS, DHRS13, CUL9, ATRN, ANO10,
ABHD5, RASAL3, SAMD3, SUMF2, INTS1, CD33, PABPN1, H6PD, ZER1, STK4, CNOT11, NT5C, ING5, XYLB, CAPNS1, ABCA3, TACC1, SLC7A5, SLC44A1, ASB6, SMG5, EXOC2, CDC73, ZDHHC4, TPM3,
RCOR3, MOB4, EEF1A1, PPIL4, DRG2, DNAJB4, RWDD3, NCOA3, MAPK8IP3, H4C2, MRTFA, ZBTB12, NCOA7, FCGRT, ASGR2, ZKSCAN2, CASC3, ADCK5, SLC35E2B, RMDN2, NRTN, POLR2C, PLEKHM3, SIGLECL1, P2RY14,
DCAF11, EPS8, PPP1R9B, CALR, CLK3, CDK11A, SNX3, MRPL58, ASPSCR1, H4C8, TFRC, RIPK1, RNF166, CTU2, TMC8, NOTCH2NLA, SUPT3H, PIKFYVE, NCLN, TXNDC11, TRIP4, THUMPD3, HBQ1, GFUS, PTPRA,
POLG, NXF1, AMDHD2, STAP1, RHOF, PPP6R1, XRN2, PALB2, DCTN5, CDIPT, DNMT3A, MRPS26, CLTC, CIZ1, SEPTIN9, PPIF, KHK, UBE2L3, RGL2, PPIL3, PCBD2, NIF3L1, ABT1, TRPC4AP, RASSF5,
MCL1, MAF1, GTF2H2, ZNF821, MOB3A, IZUMO4, DCAF10, RUSF1, H2AC19, H2AC18, PPP4C, NRSN2, INTS12, GSTCD, TRNAU1AP, SRRM3, MYL12A, GALK2, COPS2, ATAD3A, KCNH1, RAD54L2, GPSM3, FAM120B, EEF1AKMT2,
BAD, TSPOAP1, SRCIN1, PPIA, INTS15, ATR, TLCD1, STAT3, CC2D1A, BRME1, PSMD3, NDUFA10, ANAPC11, ALYREF, TRMT2A, RANBP1, MTCH1, GOLPH3, DOCK10, VPS9D1, PEX2, ANGEL1, REX1BD, CD93, CCM2,
BIRC6, ALG5, NME7, BLZF1, PGBD2, GMEB2, YWHAB, ZNF446, MANBAL, TBL2, PCIF1, RACGAP1, HDDC2, DGAT1, TUBGCP3, PLEKHG4, IST1, BTBD1, TMEM177, PARK7, MBTPS1, ACOX3, SRSF11, KEAP1, BPTF,
FGR, SLX4IP, SLC35H1, SLC25A13, RRP1, POLR2H, MRTO4, EMC1, DENR, AGO3, WDFY1, SLC3A2, MED14, DNPH1, DCXR, RNPS1, NCOA5, ITGA4, FGFR4, DYNC2I2, TAF9, RAD17, LAMP1, ELMO1, AK6,
TTPAL, TOB2, RIMBP3C, RIMBP3B, PPIB, NFE2L2, CIAO2B, CES2, SREK1, SCFD1, MED23, STRADA, RMND5B, HM13, ZZZ3, NAE1, LSM11, SRSF7, RTL10, ORAI3, GNB1L, TMEM150A, LRWD1, JPT1, ALKBH4,
SRD5A3, UNC93B1, PPP1R37, UBOX5, ST3GAL5, SERPINB9, MICU2, FASTKD5, DDAH2, SEC31A, CEMP1, SRSF2, MFSD11, ERCC1, XTBD1, ARHGAP30, UBFD1, PTPN18, EARS2, DPH7, TMEM14B, POFUT1, PLAGL2, PHAF1, ZCCHC4,
TM9SF1, HSPE1-MOB4, HSPE1, HSPD1, COMTD1, STAB1, NUDT3, KLHL12, DPY19L3, KCTD18, SH3BGRL3, NOTCH2, KCNK17, ILF2, DGCR8, ALDOA, VASN, TRNT1, SPNS1, SELENOH, ZNF696, SIRT6, SCAMP3, GHRL, ANKRD24,
TRIM28, PGS1, IDUA, GLUL, DPEP2, ARHGEF1, H2BC5, WIZ, TRAM1, CTNNB1, CCDC83, AKIRIN1, MIB2, IPO4, GABPB2, DDX46, MAT2A, CARD8, AGL, H4C4, FASN, B3GALNT2, MRPS5, MAST4, FMNL3,
DOCK8, FANCA, CSRNP2, SCAF8, TNFSF9, TMEM127, SIRT7, MKRN2, CYBC1, CIAO1, ZNF517, VDAC2, TOB1, TMEM216, SHROOM1, HSPA6, DDX59, CSRNP1, CHMP7, CCDC107, VAV1, SLC50A1, RBL1, PIGU, EIF2AK1,
ARSG, USP30, PIP5KL1, LRRC61, COPS8, ACTR3C, TRAF4, TMEM182, SLC67A2, POFUT4, ATP6V0D1, ARFGAP1, SCAP, TSEN15, SMARCD2, PCNA, MIEN1, SLC35A3, SH3TC1, PTPMT1, POMP, ANKRD36, TMBIM1, SH3GLB1, PNMT,
MLST8, C1orf53, TRIP11, SETD1A, RNF220, RAC1, PFKFB3, PEX39, RBPJL, MTRES1, LIMD2, CFL1, FLOT2, CMTR1, APPL2, PSMG2, NARF, MAN2C1, CEP76, CCNL1, SRCAP, LOC730183, CFAP298-TCP10L, CFAP298, BPI,
SSBP1, NOTCH2NLC, MRPL20, IL16, C6orf136, STARD3, SIRT5, PPM1G, PHF1, YTHDF2, TTLL4, TMEM259, TAF4, NFKBIE, HEXD, FCER1G, CCDC85B, STMN3, REPS1, RBBP5, H2BC8, GPN2, DGAT2, UPF3A, TM7SF3,
ECI1, ZNF623, VAMP4, SLC39A3, SLC25A4, POMT1, UNC45A, LARP1B, HS1BP3, CST3, SLC25A51, NOM1, KIF22, ITGAV, GMCL1, USP50, TBX6, RAI14, PRKRA, PJVK, CD68, SLBP, COXFA4, SLC35B1, PRDM10,
MRPL24, GSPT1, FAM174C, TSN, SH3TC2, RGPD8, RGPD5, PSMG3, FBXO31, TOR1AIP1, PET117, KAT14, TSNAX, SPG11, KATNBL1, UBA52, TOMM22, H1-3, GPAA1, AKAP8, ABCB10, RWDD1, RABL2B, TEX22, PPCDC,
LTBR, LRRC73, DNAJC25-GNG10, DNAJC25, WWOX, SLC24A1, KMT5B, INTS14, COPS4, ALDH9A1, SDHAF2, CPSF7, ANKRD36C, NUCKS1, MAPT, BUD13, TP53BP2, THAP7, SRXN1, MTG1, FOSL1, COX18, LFNG, KIZ, FLYWCH2,
FAM227B, DTWD1, CAB39, TRPM6, TPD52L2, TRMT6, TRIM27, TBC1D13, MCM8, LNPEP, H2BC12, H2AC12, ERMP1, TRAPPC10, TEDC1, MPG, EEF1AKMT4-ECE2, EEF1AKMT4, CSE1L, CFAP410, ALG3, ACBD4, RNF7, NSA2, MAVS,
LACC1, INTS5, GFM2, E4F1, DCP1A, CCDC122, SRF, RCCD1, RAB4B, FSCN1, DMTN, QTGAL, ALOX5AP, VCPKMT, SLC25A10, OTUD7B, EIF4A3, TCEA2, SPPL2B, MYLIP, LSM7, AP5B1, ANKRD39, SMG1, RPL27,
P4HA1, NDRG2, JAK3, HDAC4, GARS1, PDIA3, AGPS, ZNF596, ZNF337, CC2D1B, ZNF410, VSNL1, TOR2A, SRSF4, SMAD5, MRPS18C, HELQ, DIDO1, ADAM17, ZCCHC24, TUBB, TMEM175, SLC33A1, GAK, ELF2,
BHLHE40, MVD, EMP2, ELOA, ASL, WFDC3, TPM1, MRPS31, HDGF, DNTTIP1, DISP3, APMAP, YTHDF1, SDF2L1, NUTM1, NOP10, CSNK1D, ARID1A, ZNF688, VPS13D, TK2, TEFM, SSNA1, PUF60, PRDM11,
FBRS, DPP3, ANAPC2, TRDMT1, TRAF6, TBL3, STK25, RAG1, NDST2, MTMR9, GPCPD1, STARD7, PPP4R3A, NR1H2, GP9, ERRFI1, CABLES2, ADI1, TUSC2, SUPT7L, SLC4A1AP, FLYWCH1, C1QBP, ATP2C1, ARL2,
ZDHHC5, YIPF2, UCK2, TIMM29, SMIM29, GTF2E2, GBA1, DHRS4L2, ABCF1, ZNF274, UBXN2B, SGK1, POLI, NUP54, LRRC70, IL17RE, CIB2, AHCY, TGIF2, MPO, CSKMT, C11orf98, TBC1D17, SURF4, ITGB1BP1,
GET4, DCK, CPSF3, ASNS, ARID2, AKT1S1, ZNFX1, TERF2, RPL22, FANCE, ZNF775, INAFM2, DPP8, C22orf39, ZNF771, PSMG1, NDUFS3, KBTBD4, FKBP9, CEP135, ANKEF1, USP20, NINJ2, MED15, KLHL11,
DCPS, CCDC6, C9orf78, MISO1, ARHGAP35, ZFP62, ZFAND5, UBE2S, TRMT112, PRDX5, NMNAT1, LZIC, FAM131A, EIF3G, VPS72, MTHFR, CLCN6, C21orf91, BSCL2, TADA1, STYXL1, SAXO1, RRAGA, HNRNPH1, CACYBP,
PRMT2IP, BPHL, ATIC, ZFP64, TDG, TBCD, STOML1, NSD2, GALNT3, ERGIC3, DNMT3B, DNAJC9, DNAJA1, DHRS4L1, CPLX2, APTX, VPS37D, TOR3A, TMSB10, RAB5IF, MEPCE, ELF1, DENND6A, CREM, RTF2
